# celf2

Organism: Homo sapiens
Source: Harmonizome dataset GeneRIF Biological Term Annotations
Set type: biological term
Association: gene-biological term associations from literature-supported statements describing functions of genes
Measurement: association by literature curation

CUGBP, Elav-like family member 2. Members of the CELF/BRUNOL protein family contain two N-terminal RNA recognition motif (RRM) domains, one C-terminal RRM domain, and a divergent segment of 160-230 aa between the second and third RRM domains. Members of this protein family regulate pre-mRNA alternative splicing and may also be involved in mRNA editing, and translation. Alternative splicing results in multiple transcript variants encoding different isoforms. [provided by RefSeq, Jul 2008] (NCBI Entrez Gene Database, 10659)

Genes (3):
- MAPT (microtubule associated protein tau)
- CELF2 (CUGBP Elav-like family member 2)
- LEF1 (lymphoid enhancer binding factor 1)
